renal osteodystrophy
Danio rerio, Alliance of Genome Resources disease annotations

Decalcification of bone or abnormal bone development due to chronic KIDNEY DISEASES, in which 1,25-DIHYDROXYVITAMIN D3 synthesis by the kidneys is impaired, leading to reduced negative feedback on PARATHYROID HORMONE. The resulting SECONDARY HYPERPARATHYROIDISM eventually leads to bone disorders.

Identifier: DOID:13068
Synonyms: Chronic kidney disease-mineral and bone disorder; CKD-MBD; renal osteodystrophies; renal rickets
Parent terms: is a rickets; is a secondary hyperparathyroidism; is a kidney disease
Evidence codes: IEA electronic annotation

Associated genes (2):
- pth1b (parathyroid hormone 1b): marker via orthology, IEA based on PTH (Hsa)
- pth1a (parathyroid hormone 1a): marker via orthology, IEA based on PTH (Hsa)
